# SW1271

Organism: Homo sapiens
Source: Harmonizome dataset CCLE Cell Line Gene Expression Profiles
Set type: cell line
Association: gene-cell line associations by differential expression of gene across cell lines
Measurement: gene expression by microarray

disease: carcinoma; small cell lung cancer (Cell Line Ontology, CLO_0009184)

High expression (262):
APRG1, DNAJB6, EIF6, DELE1, RAET1E, SH3BP5L, FAM24B, KDM4D, CWC15, CEP295, CAPS2, EFL1, RALY, SPDL1, MPP4, CHRNB1, MRE11, E2F1, LOC100128653, MED17, LINC00687, AHCY, WDR35, NEDD4L, TXNRD3,
MEI1, CEP250, TTC1, FAM225A, PIGU, AAR2, DLGAP4, IL31RA, DNAJC7, DERA, DYNLRB1, COMMD4, TRPC4AP, FKBP15, ANKRD49, PRC1, UQCC1, GSS, WDR73, SCN5A, CFLAR-AS1, PURA, PRKCE, AKNAD1, CASP4,
TMEM220, VSTM1, CATSPER3, TNFAIP1, CENPA, SFXN3, ORAI1, CDK5RAP1, SNX17, IGF2BP2-AS1, KIFC1, TMEM18, CSNK1A1, AAGAB, GBX2, BATF2, ELK3, CDC25C, ROMO1, FBXL8, CD2BP2, KLRC3, IFT27, RAD23B, NALCN,
NANS, ARHGEF28, TATDN2, HMMR, XPA, ANGPTL4, MARCHF4, MAPKAP1, STAG3, KGD4, PXT1, CMSS1, TXNRD2, ZNF670, YAP1, ERCC8, ESAM, LOC100130938, GUSBP5, MLH1, AEN, SPATA24, NUDT13, MSANTD3, WHAMM,
CIB1, RBSN, HAUS7, HTATSF1P2, CLIC1, CWC27, PPM1G, PXN, SNORA25, OPRD1, CPNE1, DHX35, PXMP4, LOC152225, NBR1, PGBD2, TWIST2, MRPL46, CDH4, TEX29, TGM2, MIEF2, COPS3, RAB5A, ZMAT2,
IK, SH3TC2, RIPK1, PANX1, USP5, NCOA6, KIF23, RNF26, NTMT1, TRIP4, ALKBH8, CATSPER1, SLC24A1, ATG7, ATF7IP, LOC100506860, FLII, XRCC4, AIMP2, SETD9, ERBIN, SRA1, PFDN1, TEAD4, CNTROB,
ZNF496, RBM22, PHF20, CKAP2L, KRTAP3-2, HNRNPU, EMG1, OXSR1, LOC284080, AHCTF1, DCLRE1B, TMEM44, COL13A1, EIF2B4, HARS1, LOC100130428, MAP7D3, GORASP1, ZNF621, PLIN3, CTNNAL1, ADRM1, PSMC5, KIF7, TLCD5,
WDR54, MCMDC2, FAF2, NPAS2, LOC286177, CDK15, MYG1, NEDD4, TRAV12-2, C14orf119, TUBG1, LOC648987, BRK1, IGF2BP2, RPP40, RNF32-DT, ACD, CYP27C1, MPV17, SLC12A4, ADAMTS6, RARS1, LOC100506286, NRG2, UACA,
AP3B1, LRRC20, FRS2, NGRN, FREM3, PWP1, CLTB, TRIM41, NCAPD2, DAGLB, ZNF438, UBB, TXK, CENPO, TPX2, SLC35F2, XPO6, MARCHF2, METTL25, CDCA3, FOXD1, GMPR2, QTGAL, EBNA1BP2, BFSP1,
BRPF1, HIRIP3, SACK1D, CRK, EFCAB11, LENG1, SIN3A, FAM53A, TEX12, CFAP68, SMCR8, TSSC4, PEX39, H4C8, TTC12, TP53INP2, SEC22C, SLC8B1, ABR, ETF1, LATS2, SLC22A4, PDE2A, BIRC2, MYH15,
MRPS11, NAV3, NUP88, SRP19, SNRPB, ADORA2B, EMC6, MAPRE1, LOC100507277, SLFN12, FAM120AOS, SNX24

Low expression (254):
REEP5, FDFT1, LOC145845, NEIL2, FOXS1, PCDH11Y, PCDHGB6, LCP2, HDLBP, TMEM277P, GZMA, PCDH11X, CTSB, TTBK1, USP40, LALBA, ERICH1, ANKRD30A, PCDHGA1, OSTCP1, KAAG1, FAM181A, SRC, SARAF, CLNK,
CUL4A, HECW1, SULT1B1, TXLNGY, DAGLA, IGFL1, CIMAP1C, ZNF585A, NUP210P1, TTN, NQO1, C16orf82, LEPROTL1, TOMM40L, TRIM29, C5AR2, TRBV7-8, CLN8, LONRF1, FGL1, LOC100505710, KCNMB1, TRIM78P, KCNJ15, PDE6A,
XG, ROM1, WDFY1, TEKTL1, SCGB2A1, TIMP4, EDAR, ERMP1, ADCYAP1R1, RIPK3, MSMO1, TMPRSS4, SVOP, APOL5, TREML1, CD37, ERLIN2, AOAH, PGLYRP2, NKAIN3, PRDX2, LOC284578, PHOX2B, LOC100507384, TSHZ2,
COL9A1, ZNF556, SCGN, KRTAP5-9, SPATA42, SPAG6, KRTCAP2, SCOC, FBXO16, TBCK, ZNF565, LINC00470, TTC39A, TRAV30, ATP6V1E1, GCG, PRG4, POU6F2, TOP3B, ITPRID1, YPEL3, GLTPD2, CLC, KRTAP3-1, CDX4,
SPAG17, MYL11, DERL1, VDAC3, CPT2, BPNT1, ARHGEF10, LRRN3, PDGFRB, ARHGEF7, FBXO25, TRHR, LOC100505658, IDH1, IGSF11, C21orf91-OT1, MGC15705, SGK2, OMG, SQLE, PIANP, CLEC1A, GOT1L1, RSPH6A, KRTAP1-1,
CD300A, LGR4, IPCEF1, ACSM3, ADPRH, C9orf152, RHBDL1, NFE2, UPK1B, AKR1C4, CNDP1, NUDT17, PDE6G, SMOC1, MYH7B, ADAMTS2, GTF2E2, DEFB124, OXER1, OR8G2P, BSND, EXTL3, BDH2, SLC71A1, OR5P2,
TAS2R1, TRPM7, DBIL5P2, MS4A8, MTARC1, ELMO1, SLC5A10, KCTD16, TAL1, KCNV2, LOC151760, FCRL3, SYT8, LINC02905, EPB41, NMBR, AHSG, FCER1A, PCP4, MRPS6, SMG7-AS1, SRP9, HSPA5, LINC02078, TRAPPC9,
CD177, RARB, SLC14A2, NSD3, KLHL15, OVOL1, ALDH2, POLB, KCNN3, USH1C, ZNF93, VWF, CDH18, OR5K1, DNAJC5G, EDEM3, RTL9, BRF2, NAT8B, SLCO1A2, SIM1, NDUFS2, NMUR1, UCMA, LOC401463,
DEFB126, FGFBP2, FSCN3, ALOX15B, TAAR5, GCHFR, PCDH18, AMMECR1, ADAMTS9-AS1, PEX5L, CLDN3, SLC35F1, LOC100507560, RNF170, MSI1, SRD5A3, BEST4, KANK1, PAQR6, GARIN6, ZNF572, ALG6, PLEKHA2, LINC00290, SHE,
PDK4, OPN5, DNM3, AQP9, HOOK2, KIR2DS4, WFDC12, STH, RHOJ, USH1G, DNAH12, IFNL2, BHMT2, P2RY4, FYB2, CLDN9, C8orf76, WNK2, DACH2, PAX4, OR10A5, JAKMIP2, XBP1, DGCR11, KIR3DL2,
PTCHD4, ODAM, ABCB10, AK3
